Organism: Homo sapiens
Source: Enrichr library PFOCR Pathways 2023
Set type: genes read from a pathway figure of a published paper
Resource: https://pfocr.wikipathways.org/

Genes (9):
- C3 (complement C3)
- C4A (complement C4A (Chido/Rodgers blood group))
- C4B (complement C4B (Chido/Rodgers blood group))
- C9 (complement C9)
- CD59 (CD59 molecule (CD59 blood group))
- CD59B
- CR1 (complement C3b/C4b receptor 1 (Knops blood group))
- MASP2 (MBL associated serine protease 2)
- SERPING1 (serpin family G member 1)

Gene set: PMC2882188 F3
Study: PMC2882188
